GO term: enzyme-substrate adaptor activity
Species: Danio rerio
Database: Gene Ontology annotations
Description: An adaptor that brings together an enzyme and its substrate. Adaptors recruit the substrate to its enzyme, thus contributing to substrate selection and specificity.
Identifier: GO:0140767
Parent terms: is a protein-macromolecule adaptor activity
Child terms with annotated genes: protein ADP-ribosyltransferase-substrate adaptor activity (2); ubiquitin-like ligase-substrate adaptor activity (52)
Aspect: molecular function
Evidence codes: IBA biological aspect of ancestor; IEA electronic annotation; ISS sequence or structural similarity

Genes annotated directly (4):
- tut1 (terminal uridylyl transferase 1, U6 snRNA-specific): enables, ISS
- qtrt2 (queuine tRNA-ribosyltransferase accessory subunit 2): enables, ISS
- ppp2r2d (protein phosphatase 2, regulatory subunit B, delta): enables, ISS
- skp2 (S-phase kinase-associated protein 2, E3 ubiquitin protein ligase): enables, IEA

Genes annotated directly: enables, IBA (4):
adrm1, si:dkey-12j5.1, cdc50aa, anapc7

Further genes annotated to more specific terms (54):
ambra1a, ambra1b, asb11, crbn, dcaf12, dcaf13, enc1, fbxl3l, fbxl8, fbxo10, fbxo22, fbxo38, fbxo45, fbxo48, fbxo9, fbxw11b, fem1a, fem1c, hpf1, ivns1abpa, ivns1abpb, kbtbd12, kbtbd8, keap1a, keap1b,
klhl10a, klhl12, klhl15, klhl17, klhl2, klhl20, klhl21, klhl24a, klhl26, klhl29, klhl3, klhl35, klhl36, klhl38a, klhl38b, klhl40a, klhl40b, klhl41a, klhl41b, klhl5, klhl6, nmnat2, pef1, rab40b, si:ch211-256e16.3,
si:dkey-229b18.3, si:dkey-23n7.10, si:rp71-68n21.9, spsb4a
